# CBC2231 (AKAP8)

Organism: Homo sapiens
Source: Harmonizome dataset NURSA Protein Complexes
Set type: protein complex
Association: protein-protein complex associations by identification of protein in complex recovered using IP-MS
Measurement: protein complex by immuno-precipitation followed by mass spectrometry

Genes (153):
RUVBL2, DPY30, EXOSC6, SPAG9, CLASP2, HSPA8, NUMA1, PARN, IQGAP1, HNRNPF, HMMR, DNAJB14, KIFC1, HSPH1, RPS6KA3, SEPTIN7, HDAC6, TUBB4B, HSP90AB1, CCT5, TRNT1, CEP170, CEP120, FRMD4B, PFKP,
ACTL6A, TUBB, MTCL2, EEF1A2, ACTC1, DFFA, CCT8, SPACA7, BCAS2, RBM4, SPAG5, GANAB, WDHD1, ZNF148, KHDRBS1, SEPTIN9, IPO9, DDX17, RPL7, PSMC6, RFC5, EIF4A2, SNRPD3, FKBP15, HSPA5,
SEPTIN2, TUBA4A, RPL10A, TAPBP, CLNS1A, RPL13, S100A9, TUBA1C, TUBB6, CLIP4, ACTG2, G3BP1, RIOK1, MAD1L1, PKP3, EIF3H, FBLN1, HSPB1, LARS1, MAPK8IP3, MYCBP, PRKCSH, CAPRIN1, EPRS1, TRIM28,
TOP2A, CEP152, CDKAL1, VIM, ME2, BAG6, AKAP8, NPM1, RUVBL1, DFFB, SUGP2, HSP90AA1, CCAR2, HNRNPH1, RPS27A, ARHGEF2, MAP7, ACTB, SNRPD2, HNRNPM, SYNPO, CLEC4F, PJA2, NAT10, LMNA,
HSPA1L, SAMD4B, HNRNPH2, HOMEZ, CALR, HSPA6, HSPA1B, HSPA2, NUCLEOLIN, GAPDH, PRMT5, HSPA4, COPRS, TUBA1B, RFC3, DDX5, EEF1A1, DYNLL2, MATR3, TUBB2A, ZBTB33, ACTG1, TRPM4, QSER1, ISYNA1,
WDCP, ZCCHC8, H2BC10, HNRNPH3, NDRG1, ASXL2, DES, HNRNPU, WRNIP1, HNRNPK, DDX3Y, SKIDA1, WDR77, RPS2, NACC1, RBM14, SEC16A, RPS3, RPLP0, SYNCRIP, UBR5, H2AC8, FIP1L1, FAM120A, AKAP8L,
MKI67, MTREX, TUBA3E
